# immunodeficiency 90

Organism: Xenopus tropicalis
Source: Alliance of Genome Resources disease annotations
Evidence codes: IEA electronic annotation

A primary immunodeficiency disease that is characterized by infancy or early childhood with recurrent fevers and bacterial or viral infections associated with central nervous system symptoms, including irritability, drowsiness, variable seizures, and white matter abnormalities on brain imaging and that has material basis in homozygous or compound heterozygous mutation in the FADD gene on chromosome 11q13.

Associated genes (1):
- fadd (Fas associated via death domain): implicated via orthology, IEA based on FADD (Hsa)

Identifier: DOID:0061060
Synonyms: FADD deficiency; FADD-RELATED CONDITION; FADD-RELATED IMMUNODEFICIENCY; IMD90; immunodeficiency 90 with encephalopathy, functional hyposplenia, and hepatic dysfunction; INFECTIONS, RECURRENT, ASSOCIATED WITH ENCEPHALOPATHY, HEPATIC DYSFUNCTION, AND CARDIOVASCULAR MALFORMATIONS
Parent terms: is a autosomal recessive disease; is a liver disease; is a primary immunodeficiency disease; is a Cardiovascular Abnormalities; is a brain disease
